GO term: Cajal body
Species: Xenopus laevis
Database: Gene Ontology annotations
Description: A class of nuclear body, first seen after silver staining by Ramon y Cajal in 1903, enriched in small nuclear ribonucleoproteins, and certain general RNA polymerase II transcription factors; ultrastructurally, they appear as a tangle of coiled, electron-dense threads roughly 0.5 micrometers in diameter; involved in aspects of snRNP biogenesis; the protein coilin serves as a marker for Cajal bodies. Some argue that Cajal bodies are the sites for preassembly of transcriptosomes, unitary particles involved in transcription and processing of RNA.
Identifier: GO:0015030
Synonyms: coiled body
Parent terms: is a nuclear ribonucleoprotein granule
Aspect: cellular component
Evidence codes: IEA electronic annotation; ISS sequence or structural similarity

Genes annotated directly (1):
- npat.S (nuclear protein, ataxia-telangiectasia locus S homeolog): located in, ISS; IEA

Genes annotated directly: located in, IEA (22):
ak6.L, ak6.S, ddx46.L, dkc1.L, frg1.L, habp4.L, habp4.S, hmbox1.L, hmbox1.S, prpf31.L, prpf31.S, sart3.L, smn1.L, smn1.S, smndc1.S, tdrd3.S, tgs1.L, tgs1.S, vrk1.L, vrk1.S, wrap53.L, zpr1.L
